Proser3
Mus musculus, miEAA, miRTarBase mature

microRNAs (10):
mmu-miR-3102-5p, mmu-miR-466d-5p, mmu-miR-466i-5p, mmu-miR-466k, mmu-miR-466l-5p, mmu-miR-466n-5p, mmu-miR-669a-5p, mmu-miR-669f-5p, mmu-miR-669l-5p, mmu-miR-669p-5p
